Organism: Homo sapiens
Source: Harmonizome dataset TargetScan Predicted Nonconserved microRNA Targets
Set type: microRNA
Association: target gene-microRNA associations predicted using nonconserved miRNA seed sequences
Measurement: association by computational motif search

Genes (56):
CCDC39, CLRN3, FBXO34, STRN3, MTM1, TMPRSS11D, CLTC, TMCC1, B4GALT5, PMP22, DCP1A, UBR1, BACE1, VSTM4, DKK3, DCUN1D2, DCAF5, ZSWIM5, USP45, PCDH1, SPIRE1, HEG1, PKHD1, IL6, SOHLH1,
HTR7, RAC1, TAFA5, LRATD2, SSX4B, SSX4, SSX3, SSX2, HINFP, PTTG1IP, SSX2B, SSX5, SSX7, USP47, WASHC4, NKG7, SSX1, CSE1L, RNF19A, AIMP1, DCBLD2, USP6NL, NTAQ1, NIPA1, WDR82,
SBF1, TP53TG3B, TP53TG3, MADD, ATMIN, OSMR

Gene list: hsa-miR-574-3p
Link: http://www.targetscan.org/cgi-bin/targetscan/vert_70/targetscan.cgi?mirg=hsa-miR-574-3p
